Organism: Danio rerio
Source: FishEnrichr
Each entry lists genes linked to the term through PubMed papers that mention both.

septin7b, ar, galnt3, smyd1a, myo1b, myo1cb, myo18aa (cytoplasm organization)
septin7b, racgap1, pard3ab, sass6, rab11a (cytoplasmic microtubule organization)
cxcl8a, cxcl8b.3, ripk2, rac2, nod2 (defense response to Gram-negative bacterium)
cxcl8a, cxcl8b.3, ripk2, rac2, nod2 (defense response to bacterium)
cxcl8a, gfi1b, vdra, spi1b, vegfc, smyd5, kdm6bb, cyp27b1 (definitive hemopoiesis)
192346, smn1, ldb1b, kidins220b, daam1a (dendrite morphogenesis)
cdh2, atp2b1a, irf6, edar, eda (dental epithelium)
LOC100331704, fbln1, her1, col14a1a, rac1a, hmcn2, adrb2a, ripply1 (dermis)
tbx16l, fgf8a, bmp4, bmp2b, sulf1, six1b, mespba, ripply1 (dermomyotome)
itga8, pth4, lrh1, ahr2, mbpa, pcdh15a, actr10 (developmental growth involved in morphogenesis)
sox10, tfap2a, 192346, mitfa, aqp3a, kctd15b, sox5 (developmental pigmentation)
mir25, scrt2, ptges, nom1, sult4a1 (developmental process involved in reproduction)
myt1lb, pth4, 192346, lef1, gper1, bsx, greb1 (diencephalon development)
id2a, lrh1, tbx2b, tomm22, fndc5b (digestive system process)
wnt4, mecp2, foxi1, myd88, tnfa (digestive tract development)
hs3st3l, sulf1, lgals2a, aqp3a, hs3st1l2, hs2st1a (disaccharide biosynthetic process)
mir34b, notch1a, epcam, mecom, cd164, hnf1ba (distal tubule development)
scinla, wls, zgc:113210, wnt9b, and1 (dorsal fin development)
crim1, elmo1, cnn2, aqp8a.1, prkd1, adora2b, dock1 (dorsal longitudinal anastomotic vessel)
dre-mir-137-1, dre-mir-137-2, reck, 100885853, tnfa, adgra2, traf2a (dorsal root ganglion)
tp53, tardbp, fus, eepd1, lig3, tox (double-strand break repair via nonhomologous end joining)
dre-mir-183, itga8, sox3, pcdh15a, sox2, fgf4 (ear development)
dre-mir-183, itga8, emx2, pcdh15a, sox3, sox2 (ear morphogenesis)
akt1, gpc4, wnt4, cdh2, tdgf1, foxi1, bmp5 (ectodermal cell)
tfap2a, fgf8a, fgf10a, tfap2c, hnf1ba, edar, eda, fgf3 (ectodermal placode development)
akt1, chrd, dkk1b, pou5f3, hoxb1b, mib1, epb41l5, znfl1 (ectomesenchyme)
elavl4, pgk1, cntn1b, tpcn2, smn1 (efferent neuron)
npr2, gpx4b, mapk1, mapk3, gper1 (egg activation)
folr, bmp2b, dnd1, myo1b, vrtn, myo1cb (embryonic cleavage)
dre-mir-9-1, fbl, gdf6a, zic2a, vegfaa (embryonic eye morphogenesis)
s1pr2, tbx5a, gna13b, aqp8a.1, fosl2 (embryonic heart tube development)
s1pr2, tbx5a, ptpn11a, gna13b, aqp8a.1, fosl2, tmsb4x (embryonic heart tube formation)
dre-mir-26a-1, s1pr2, tbx5a, tal1, ptpn11a, gna13b, aqp8a.1, tmsb4x (embryonic heart tube morphogenesis)
spi1b, jak2a, fli1, lef1, sox4a, ism1, kdm6bb, gpr132b (embryonic hemopoiesis)
itga8, ednraa, tfap2a, gja1b, fras1, furinb, hand2, edn1 (embryonic skeletal joint morphogenesis)
gpc4, en1a, cyp26b1, smyd5, smad4a (embryonic skeletal system development)
serpine1, klf2a, acvrl1, notch1a, krit1, heg1 (endocardium)
serpine1, s1pr2, acvrl1, efnb2a, gna13b, id4, nrg1, notch1a (endocardium development)
s1pr2, tal1, gna13b, pkd2, hs3st1l1, trpv4, klf2a (endocardium morphogenesis)
pax6a, rac1a, fhl1b, mnx1, nav3, prex1 (endodermal cell fate specification)

Collection: Phenotype GeneRIF
